Organism: Homo sapiens
Source: Enrichr library lncHUB lncRNA Co-Expression
Set type: genes whose expression correlates most with the named gene across public RNA-seq samples
Resource: https://amp.pharm.mssm.edu/lnchub/

Genes (100):
ANXA6, PROS1, ZNF563, EFCAB3, PDE5A, SYT12, COL8A1, FBLN7, ULK2, TPR, SULT1A2, MAPK7, FBXL7, RFTN1, SMIM14, SLC22A25, KANK2, OSGIN1, ROR1, FAM184A, SDC2, AKR1C4, CLIC2, KCNT2, ALDH1B1,
DTX4, NFATC4, HRCT1, RAP1A, GPX8, FAM114A1, CAV2, RASL12, C2, BAG2, CFHR1, PPEF1, FAM20A, VKORC1, COL8A2, CFHR5, UGT2B4, TNFSF14, ZXDB, OR10X1, FERMT2, RAB23, SYNC, MDFIC, HEG1,
SERPINA1, CFHR2, DLC1, FGF21, FBN1, MTX3, HMCN2, ENPP1, GXYLT2, SNX18, STIMATE, ARNT, CLVS1, ZYG11B, GBP7, PMP22, LBP, MEGF9, EBF1, JCAD, TP53INP1, COL6A2, P3H3, CERS2, NDUFAF6,
CFL2, DAPK2, ACVR1, WWC3, MXRA8, NHSL2, CAV1, FN1, SHE, FLCN, PBX1, TGFB1I1, SEC24D, ZNF648, DCSTAMP, TMPRSS6, SPOP, NOD1, MAGED2, INHBE, ANGPTL1, SEC23A, CFH, ORM2, ADGRD1

Gene list: LINC00607
